Disease: Acute Pain
Species: Rattus norvegicus
Database: Rat Genome Database disease ontology annotations
Description: Intensely discomforting, distressful, or agonizing sensation associated with trauma or disease, with well-defined location, character, and timing.
Identifier: DOID:9008359
Synonyms: Acute Pains
Parent terms: is a Pain
Evidence codes: ISO sequence orthology

Genes annotated directly (1):
- Comt (catechol-O-methyltransferase): susceptibility, ISO PMID:25102390
